HEY2 (hes related family bHLH transcription factor with YRPW motif 2)
Homo sapiens, TransmiR v3, ChIP-seq

Level 1: binding at a predicted promoter (3):
- hsa-mir-10396a
- hsa-mir-12136
- hsa-mir-3648-2
